Adenine phosphoribosyltransferase deficiency ORPHA:976
Homo sapiens, Enrichr library Orphanet Augmented 2021

Set type: genes associated with a disease
Resource: http://www.orphadata.org/

Genes (101):
- ADRM1 (ADRM1 26S proteasome ubiquitin receptor)
- ALG3 (ALG3 alpha-1,3- mannosyltransferase)
- APRT (adenine phosphoribosyltransferase)
- AURKAIP1 (aurora kinase A interacting protein 1)
- BCL2L12 (BCL2 like 12)
- BOLA2B (bolA family member 2B)
- BRMS1 (BRMS1 transcriptional repressor and anoikis regulator)
- C19orf53 (chromosome 19 open reading frame 53)
- CIAO2B (cytosolic iron-sulfur assembly component 2B)
- CLPP (caseinolytic mitochondrial matrix peptidase proteolytic subunit)
- COPE (coat protein complex I subunit epsilon)
- DCTPP1 (dCTP pyrophosphatase 1)
- DNPH1 (2'-deoxynucleoside 5'-phosphate N-hydrolase 1)
- DPM3 (dolichyl-phosphate mannosyltransferase subunit 3, regulatory)
- EEF1D (eukaryotic translation elongation factor 1 delta)
- EIF3G (eukaryotic translation initiation factor 3 subunit G)
- EIF6 (eukaryotic translation initiation factor 6)
- EXOSC5 (exosome component 5)
- FAM174C (family with sequence similarity 174 member C)
- FAU (FAU ubiquitin like and ribosomal protein S30 fusion)
- GALK1 (galactokinase 1)
- GFUS (GDP-L-fucose synthase)
- HSD17B10 (hydroxysteroid 17-beta dehydrogenase 10)
- IFRD2 (interferon related developmental regulator 2)
- ITPA (inosine triphosphatase)
- LAGE3 (L antigen family member 3)
- LAMTOR2 (late endosomal/lysosomal adaptor, MAPK and MTOR activator 2)
- LMAN2 (lectin, mannose binding 2)
- LSM7 (LSM7 homolog, U6 small nuclear RNA and mRNA degradation associated)
- LYPLA2 (lysophospholipase 2)
- METTL26 (methyltransferase like 26)
- MPG (N-methylpurine DNA glycosylase)
- MRPL11 (mitochondrial ribosomal protein L11)
- MRPL14 (mitochondrial ribosomal protein L14)
- MRPL28 (mitochondrial ribosomal protein L28)
- MRPL53 (mitochondrial ribosomal protein L53)
- MRPL54 (mitochondrial ribosomal protein L54)
- MRPL55 (mitochondrial ribosomal protein L55)
- MRPS12 (mitochondrial ribosomal protein S12)
- MRPS2 (mitochondrial ribosomal protein S2)
- MRPS34 (mitochondrial ribosomal protein S34)
- MTFP1 (mitochondrial fission process 1)
- NDUFA11 (NADH:ubiquinone oxidoreductase subunit A11)
- NDUFB11 (NADH:ubiquinone oxidoreductase subunit B11)
- NHP2 (NHP2 ribonucleoprotein)
- NR2C2AP (nuclear receptor 2C2 associated protein)
- NT5C (5', 3'-nucleotidase, cytosolic)
- NUBP2 (NUBP iron-sulfur cluster assembly factor 2, cytosolic)
- OXLD1 (oxidoreductase like domain containing 1)
- PAXX (PAXX non-homologous end joining factor)
- PFN1 (profilin 1)
- PIH1D1 (PIH1 domain containing 1)
- POLR2G (RNA polymerase II subunit G)
- POLR2L (RNA polymerase II, I and III subunit L)
- PPP1CA (protein phosphatase 1 catalytic subunit alpha)
- PPP4C (protein phosphatase 4 catalytic subunit)
- PRELID1 (PRELI domain containing 1)
- PSMB3 (proteasome 20S subunit beta 3)
- PUSL1 (pseudouridine synthase like 1)
- RFXANK (regulatory factor X associated ankyrin containing protein)
- ROMO1 (reactive oxygen species modulator 1)
- RPL10 (ribosomal protein L10)
- RPL13 (ribosomal protein L13)
- RPL18 (ribosomal protein L18)
- RPL18A (ribosomal protein L18a)
- RPL29 (ribosomal protein L29)
- RPL36 (ribosomal protein L36)
- RPL8 (ribosomal protein L8)
- RPLP1 (ribosomal protein lateral stalk subunit P1)
- RPLP2 (ribosomal protein lateral stalk subunit P2)
- RPP25L (ribonuclease P/MRP subunit p25 like)
- RPS14 (ribosomal protein S14)
- RPS15 (ribosomal protein S15)
- RPS19 (ribosomal protein S19)
- RPS2 (ribosomal protein S2)
- RPS28 (ribosomal protein S28)
- RPS3 (ribosomal protein S3)
- RPS5 (ribosomal protein S5)
- RPUSD1 (RNA pseudouridine synthase domain containing 1)
- SDF2L1 (stromal cell derived factor 2 like 1)
- SF3B5 (splicing factor 3b subunit 5)
- SIVA1 (SIVA1 apoptosis inducing factor)
- SNRPB (small nuclear ribonucleoprotein polypeptides B and B1)
- SNRPD2 (small nuclear ribonucleoprotein D2 polypeptide)
- SSNA1 (SS nuclear autoantigen 1)
- SSR4 (signal sequence receptor subunit 4)
- STRA13
- THOC6 (THO complex subunit 6)
- TIMM13 (translocase of inner mitochondrial membrane 13)
- TMEM147 (transmembrane protein 147)
- TMEM208 (transmembrane protein 208)
- TRAPPC6A (trafficking protein particle complex subunit 6A)
- TRMT112 (tRNA methyltransferase activator subunit 11-2)
- TUFM (Tu translation elongation factor, mitochondrial)
- WDR83OS (WD repeat domain 83 opposite strand)
- YDJC (YdjC chitooligosaccharide deacetylase homolog)
- ZDHHC12 (zDHHC palmitoyltransferase 12)
- ZNF511 (zinc finger protein 511)
- ZNF581 (zinc finger protein 581)
- ZNF593 (zinc finger protein 593)
- ZNRD2 (zinc ribbon domain containing 2)
